Organism: Drosophila melanogaster
Source: FlyEnrichr library GO Biological Process GeneRIF Predicted zscore
Set type: genes predicted for the term from their co-expression with genes already linked to it

Genes (12):
ADD1 H hang hop Kat60 mnb nito Nup153 pds5 Polr2A RasGAP1 Rok

Gene set: negative regulation of insulin receptor signaling pathway (GO:0046627)
